STK16 (Homo sapiens): relations recorded in curated interaction databases

STK16 interacts with ADAMTSL4 (IntAct/BioGRID/HPRD) [PMID 16189514, 19060904, 32296183]; AGR2 (IntAct/BioGRID) [PMID 32296183]; AHCTF1 (BioGRID) [PMID 33961781]; ALDH4A1 (BioGRID) [PMID 33961781]; ARFGEF2 (BioGRID) [PMID 33961781]; ARNT2 (IntAct/BioGRID) [PMID 32296183]; ATG4B (IntAct/BioGRID) [PMID 28514442, 33961781]; ATP1A3 (BioGRID) [PMID 33961781]; ATP23 (IntAct/BioGRID) [PMID 32296183]; ATP6V0A2 (BioGRID) [PMID 33961781]; BAG3 (BioGRID) [PMID 23824909]; BHLHA9 (IntAct/BioGRID) [PMID 32296183]; BLTP3A (IntAct/BioGRID) [PMID 28514442, 33961781]; CALCOCO2 (IntAct/BioGRID) [PMID 25416956]; CBX3 (IntAct/BioGRID) [PMID 32296183]; CCDC33 (IntAct/BioGRID) [PMID 21516116, 25416956]; CDC42EP1 (BioGRID) [PMID 33961781]; CFP (IntAct/BioGRID) [PMID 32296183]; CHERP (IntAct/BioGRID) [PMID 32707033]; CLTB (IntAct/BioGRID) [PMID 32707033]; CMTM6 (BioGRID) [PMID 33961781]; CNNM4 (BioGRID) [PMID 33961781]; CNTF (IntAct/BioGRID) [PMID 17353931]; CRX (IntAct/BioGRID) [PMID 25416956]; CSK (IntAct/BioGRID) [PMID 32707033].
STK16 interacts with CSKMT (IntAct/BioGRID) [PMID 32296183]; CSNK2B (IntAct/BioGRID) [PMID 21900206]; CYSRT1 (IntAct/BioGRID) [PMID 32296183]; DCAF10 (IntAct/BioGRID) [PMID 28514442, 33961781]; DDIT4L (IntAct/BioGRID) [PMID 32296183]; DNAJA3 (IntAct/BioGRID) [PMID 25416956]; DOCK1 (BioGRID) [PMID 33961781]; DOP1B (BioGRID) [PMID 33961781]; DRG1 (IntAct/BioGRID) [PMID 25416956]; EBLN2 (IntAct/BioGRID) [PMID 17353931]; EDAR (BioGRID) [PMID 33961781]; EDC3 (BioGRID) [PMID 33961781]; EFEMP2 (IntAct/BioGRID) [PMID 25416956, 32296183]; EFHC2 (IntAct/BioGRID) [PMID 25416956]; ELK1 (BioGRID/HPRD) [PMID 10947953]; EXT2 (IntAct/BioGRID) [PMID 17353931]; FASTKD1 (BioGRID) [PMID 33961781]; FASTKD5 (BioGRID) [PMID 33961781]; FLACC1 (IntAct/BioGRID) [PMID 25416956]; FLG (IntAct/BioGRID) [PMID 28514442, 33961781]; FRS3 (IntAct/BioGRID) [PMID 32296183]; FXR1 (IntAct/BioGRID) [PMID 32296183]; GABPA (IntAct/BioGRID) [PMID 32296183]; GBF1 (BioGRID) [PMID 33961781]; GGT7 (BioGRID) [PMID 33961781].
STK16 interacts with GLG1 (IntAct/BioGRID) [PMID 32707033]; HEATR6 (BioGRID) [PMID 33961781]; HMGCS1 (BioGRID) [PMID 19953087]; HNF4A (IntAct/BioGRID) [PMID 17353931]; ICA1 (IntAct/BioGRID) [PMID 17353931]; IKBKE (IntAct) [PMID 17353931]; IKZF3 (IntAct/BioGRID) [PMID 25416956]; INCA1 (IntAct/BioGRID) [PMID 25416956, 32296183]; INTS1 (BioGRID) [PMID 33961781]; INTS2 (BioGRID) [PMID 33961781]; IRAK1 (BioGRID) [PMID 33961781]; KCTD14 (IntAct/BioGRID) [PMID 25416956, 29892012, 32296183]; KCTD17 (IntAct/BioGRID/HPRD) [PMID 16189514, 25416956, 32296183]; KLHL20 (BioGRID) [PMID 32296183]; KPRP (IntAct/BioGRID) [PMID 32296183]; KRT31 (IntAct/BioGRID) [PMID 32296183]; KRTAP1-1 (IntAct/BioGRID) [PMID 32296183]; KRTAP1-3 (IntAct/BioGRID) [PMID 32296183]; KRTAP10-3 (BioGRID) [PMID 25416956]; KRTAP10-5 (IntAct/BioGRID) [PMID 25416956]; KRTAP10-7 (IntAct/BioGRID) [PMID 25416956]; KRTAP10-8 (IntAct/BioGRID) [PMID 25416956, 32296183]; KRTAP10-9 (IntAct/BioGRID) [PMID 25416956]; KRTAP11-1 (IntAct/BioGRID) [PMID 32296183]; KRTAP13-1 (BioGRID) [PMID 25416956, 32296183].
STK16 interacts with KRTAP13-2 (IntAct/BioGRID) [PMID 32296183]; KRTAP26-1 (IntAct/BioGRID) [PMID 25416956]; KRTAP6-3 (BioGRID) [PMID 32296183]; LPCAT2 (BioGRID) [PMID 33961781]; MACIR (IntAct/BioGRID) [PMID 28514442, 33961781]; MAL2 (BioGRID) [PMID 25084525]; MBP (HPRD) [PMID 10947953]; MCM6 (IntAct/BioGRID) [PMID 32707033]; MCM7 (IntAct/BioGRID) [PMID 32707033]; MELK (IntAct) [PMID 17353931]; MEOX2 (IntAct/BioGRID) [PMID 25416956]; MGAT5B (BioGRID) [PMID 25416956]; MIER3 (IntAct/BioGRID) [PMID 32296183]; MIIP (IntAct/BioGRID) [PMID 25416956, 31515488]; MKKS (BioGRID) [PMID 17353931]; MROH1 (BioGRID) [PMID 33961781]; MRPL49 (IntAct/BioGRID) [PMID 32707033]; MTUS2 (IntAct/BioGRID) [PMID 25416956]; NAA80 (IntAct/BioGRID) [PMID 32296183]; NAGK (BioGRID/HPRD) [PMID 11741987]; NBPF19 (BioGRID) [PMID 32296183]; NCCRP1 (IntAct/BioGRID) [PMID 28514442]; NCKAP1 (IntAct/BioGRID) [PMID 32707033]; NDUFAF4 (BioGRID) [PMID 33961781]; NIF3L1 (IntAct/BioGRID) [PMID 25416956].
STK16 interacts with NOTCH2NLA (IntAct/BioGRID) [PMID 25416956, 32296183]; NOTCH2NLC (IntAct) [PMID 32296183]; OCLN (BioGRID) [PMID 33961781]; PASK (IntAct/BioGRID) [PMID 17353931]; PCSK5 (IntAct/BioGRID) [PMID 25416956]; PISD (BioGRID) [PMID 33961781]; PKNOX2 (IntAct/BioGRID) [PMID 32296183]; PLA2G10 (IntAct/BioGRID) [PMID 32296183]; PLSCR1 (IntAct/BioGRID) [PMID 25416956]; PLSCR3 (IntAct/BioGRID) [PMID 25416956, 32296183]; POF1B (IntAct/BioGRID) [PMID 28514442, 33961781]; PRDM6 (IntAct/BioGRID) [PMID 32296183]; PRKAR1B (IntAct/BioGRID) [PMID 32296183]; PTH1R (IntAct/BioGRID) [PMID 32296183]; REL (IntAct/BioGRID) [PMID 25416956, 32296183]; RFX6 (IntAct/BioGRID) [PMID 25416956]; RIN3 (BioGRID) [PMID 33961781]; RNF213 (BioGRID) [PMID 33961781]; ROCK2 (IntAct/BioGRID) [PMID 17353931]; RPIA (IntAct/BioGRID/HPRD) [PMID 16189514, 25416956]; RRM2 (IntAct/BioGRID) [PMID 32707033]; RSPO4 (IntAct/BioGRID) [PMID 32296183]; SAXO1 (IntAct/BioGRID) [PMID 25416956, 32296183]; SBSN (BioGRID) [PMID 33961781]; SEC63 (BioGRID) [PMID 33961781].
STK16 interacts with SKIL (IntAct/BioGRID) [PMID 25416956]; SNRK (IntAct/BioGRID) [PMID 17353931]; SNRPN (IntAct) [PMID 17353931]; SOCS2 (IntAct/BioGRID) [PMID 32296183]; SPRY2 (IntAct/BioGRID) [PMID 25416956]; SPRY4 (BioGRID) [PMID 33961781]; SSC4D (BioGRID) [PMID 32296183]; TCF12 (IntAct/BioGRID) [PMID 25416956]; TCF4 (IntAct/BioGRID) [PMID 25416956]; TGIF1 (IntAct/BioGRID) [PMID 17353931]; TLE5 (IntAct/BioGRID) [PMID 25416956]; TNFAIP1 (IntAct/BioGRID) [PMID 25416956]; TP53BP1 (IntAct/BioGRID) [PMID 32707033]; TRAF3IP2 (IntAct/BioGRID) [PMID 25416956]; TRIM27 (IntAct/BioGRID) [PMID 25416956]; TRIM42 (IntAct/BioGRID) [PMID 25416956, 32296183]; TRIP6 (IntAct/BioGRID) [PMID 25416956]; TUBA1A (BioGRID) [PMID 33961781]; TUBA1C (BioGRID) [PMID 33961781]; TUBB (BioGRID) [PMID 33961781]; TUBB3 (IntAct/BioGRID) [PMID 28514442, 33961781]; TUBB8 (IntAct/BioGRID) [PMID 28514442, 33961781]; TYRO3 (IntAct/BioGRID) [PMID 32707033]; UBE2M (IntAct/BioGRID) [PMID 32707033]; UBE3C (BioGRID) [PMID 33961781].
STK16 interacts with UNC119B (BioGRID) [PMID 33961781]; USP54 (IntAct/BioGRID) [PMID 32296183]; VHL (IntAct/BioGRID) [PMID 17353931]; WASHC5 (BioGRID) [PMID 33961781]; YPEL3 (BioGRID) [PMID 32296183]; ZMAT1 (BioGRID) [PMID 32296183]; ZNF330 (IntAct/BioGRID) [PMID 32296183]; ZNF343 (IntAct/BioGRID) [PMID 32296183]; ZNF774 (IntAct/BioGRID) [PMID 32296183].